Organism: Rattus norvegicus
Source: Gene Ontology annotations
Aspect: molecular function
Evidence codes: IBA biological aspect of ancestor; IDA direct assay; IEA electronic annotation; IPI physical interaction; ISO sequence orthology; ISS sequence or structural similarity

Genes annotated directly (17):
- Spast (spastin): enables, ISS; ISO
- Uxt (ubiquitously-expressed, prefoldin-like chaperone): enables, ISS; IEA; ISO
- Trpv4 (transient receptor potential cation channel, subfamily V, member 4): enables, IDA PMID:20657843
- Emd (emerin): enables, IBA; ISO
- Tbcd (tubulin folding cofactor D): enables, IEA; IBA; ISO
- Fgf13 (fibroblast growth factor 13): enables, ISS; IEA; ISO
- Snca (synuclein alpha): enables, IDA PMID:18800064; IEA
- Rgs2 (regulator of G-protein signaling 2): enables, IPI with Tubb5 PMID:16820281
- Lrpprc (leucine-rich pentatricopeptide repeat containing): enables, ISS; ISO
- Adnp (activity-dependent neuroprotector homeobox): enables, IPI with Tubb3 PMID:16893427
- Tbca (tubulin folding cofactor A): enables, IEA
- Ift74 (intraflagellar transport 74): enables, IEA; IBA; ISO
- Sncg (synuclein, gamma): enables, IDA PMID:18800064
- Akap1 (A-kinase anchoring protein 1): enables, IDA PMID:12096916
- Sncb (synuclein, beta): enables, IDA PMID:18800064; IEA
- Vapb (VAMP associated protein B and C): enables, ISS; IEA; ISO
- Slc6a2 (solute carrier family 6 member 2): enables, IDA PMID:18800064

Genes annotated directly: enables, IEA; ISO (7):
Arl8b Cct5 Eml4 Pacrg Pex14 Ranbp10 Ttll7

Genes annotated directly: enables, ISO (20):
Appl1, B4galt1, Bbs4, Bcas3, Capzb, Cimap3, Dlec1, Dnai7, Gabarap, Gja1, Gjb6, Hdac6, Htt, Map1s, Ndel1, Pdcd5, Racgap1, Smc3, Syt11, Taok1

GO term: beta-tubulin binding
Binding to the microtubule constituent protein beta-tubulin.
Identifier: GO:0048487
Synonyms: beta tubulin binding
Parent terms: is a tubulin binding
